# PMC10354099-41392 2023 1487 MOESM6 ESM.xlsx-Table S5 DEG List-shATF1 1 DN

Organism: Homo sapiens
Source: Enrichr library Rummagene signatures
Set type: gene sets mined from supplementary tables of open-access papers
Resource: https://rummagene.com/

Labelled down (1050):
AADAT, AAMDC, ABRACL, ACAA2, ACBD7, ACD, ACOT1, ACOT2, ACSM4, ACTN4, ACVR1, ACVR1B, ADAMTS6, ADAP2, ADCK2, ADCY3, ADD2, ADGRB2, ADGRV1, ADK, ADM2, AFAP1L1, AGBL3, AHRR, AK2,
AKAP12, ALDH1L2, ALG10, ALG10B, ALKBH3, AMER1, AMOT, ANK3, ANKRD40, AOX1, AP1M1, AP4S1, APBA1, APBB1, APC2, APIP, APLF, APLN, APOBEC3B, APOBEC3D, APOBEC3F, APOBEC3G, APOBEC3H, ARAF, ARG2,
ARHGAP1, ARHGAP19, ARHGAP20, ARHGAP9, ARHGDIA, ARHGDIB, ARHGEF5, ARID1A, ARL2, ARL6IP6, ARNT2, ARPC5, ARPP19, ARRB2, ARSB, ASAP1, ASF1B, ASIC1, ASNS, ASPHD2, ASTE1, ATAD2, ATAD5, ATF1, ATF3,
ATF4, ATG9A, ATP5PO, ATP6V1E2, ATRNL1, AURKB, AXL, B3GALT1, B4GALNT1, B4GALT3, BARD1, BATF3, BBS5, BCHE, BCL2, BCL2L12, BCS1L, BEND4, BIRC5, BLM, BMAL2, BMP8A, BMP8B, BOP1, BRI3BP,
BRIP1, C1QL1, C1R, C8orf44-SGK3, CA13, CA2, CA9, CABLES2, CALB2, CALHM3, CALML4, CAPN5, CAPZA1, CARHSP1, CASKIN2, CASP2, CATSPERT, CBARP, CBFB, CBX2, CCDC15, CCNJL, CD151, CD274, CD320,
CD83, CDC20, CDC42EP1, CDC45, CDC6, CDCA4, CDCA5, CDCA7, CDCA7L, CDCP1, CDH24, CDH3, CDIP1, CDK15, CDK16, CDK2, CDK4, CDK5R1, CDK6, CDKN3, CDT1, CEBPA, CEMIP, CENPH, CENPU,
CENPV, CEP78, CERKL, CERS5, CFAP20DC, CGAS, CGN, CHAC1, CHAF1A, CHAF1B, CHMP4C, CHN1, CHRNA5, CHSY1, CHTF18, CIP2A, CIZ1, CLCN5, CLDN3, CLDN7, CLGN, CLSPN, CMTM1, CMTM7, CNIH2,
CNN3, CNNM4, COBLL1, COL9A2, COPS3, COPS7A, CORO7, CPAP, CRABP2, CREB3L4, CRISPLD1, CRTC3, CRYL1, CSF1R, CSRNP1, CSRNP3, CSRP1, CSRP2, CTDSP1, CTDSPL, CTH, CTSL, CTSV, CXCL1, CXCL2,
CXCL3, CYB5R5, CYP1A1, CYP2S1, CYSTM1, CYTH1, CYTH4, DAAM2, DAPK2, DCLK2, DCLRE1A, DCLRE1B, DCTN1, DCUN1D3, DDAH1, DDN, DENND2B, DES, DGAT2, DGUOK, DHFR, DHFR2, DHRS13, DIAPH1, DIAPH3,
DIPK1A, DNA2, DNAJC19, DPF1, DPF2, DRAP1, DSC2, DTL, DTNB, DTYMK, DUSP7, DUSP9, DUT, E2F1, E2F2, E2F4, E2F8, EBP, EEF2KMT, EEPD1, EFHD1, EGR1, EHMT2, EIF2B1, EIF4EBP1,
ELK3, ELMOD1, EME1, EML5, ENO2, ENOPH1, ENOX1, ENTREP3, EPCAM, ERFE, ERGIC1, ERLIN1, ESAM, ESCO2, ESYT1, ETNK2, ETV4, EVA1C, EVL, EXO1, EXO5, EXOSC8, EZH2, F8, FABP5,
FABP5P3, FAF1, FAM111A, FAM131C, FAM171A1, FAM174B, FAM50B, FAM53A, FAM81A, FAM86B1, FAM86B2, FANCA, FANCD2, FANCE, FANCG, FANCI, FAXC, FBL, FBLIM1, FBLN7, FBXO17, FBXO27, FBXO46, FBXO5, FCHO1,
FCRLB, FDXACB1, FEM1A, FEN1, FERMT1, FEZF1, FGD1, FGF5, FGFRL1, FHL2, FHL3, FIGNL1, FIZ1, FKBP4, FKBP5, FLNC, FLOT2, FMNL3, FOSL1, FOSL2, FOXM1, FOXN3, FOXP2, FOXRED2, FRMD4A,
FRS3, FST, FUT1, FYCO1, G0S2, GABRA3, GADD45A, GALNT1, GALNT6, GAMT, GATA2, GINS1, GINS2, GINS3, GINS4, GLO1, GLUL, GMNN, GMPR, GNAL, GNAO1, GNPDA1, GPR157, GPR160, GPR161,
GPR176, GPR19, GPR3, GPR35, GPRIN1, GPT2, GRAMD1B, GRAMD4, GRB7, GRN, GSTM1, GSTM5, GTSE1, GUCY1B1, GUSB, H1-0, H1-10, H2AX, H2AZ1, H3-3A, H3-5, H4C1, H4C11, H4C12, H4C13,
H4C14, H4C15, H4C16, H4C2, H4C3, H4C4, H4C5, H4C6, H4C8, H4C9, HACE1, HASPIN, HAUS1, HAUS4, HAUS5, HCN3, HDAC9, HELLS, HES7, HGH1, HHEX, HIP1, HIRIP3, HMG20A, HMGA1,
HMGB2, HMGN2, HMMR, HNF4G, HNRNPA3, HNRNPAB, HOOK1, HOXB9, HPCAL4, HPSE, HR, HROB, HSD17B6, HSPA12B, HSPA2, HTR7, HYAL3, ICAM1, ICAM2, IFNLR1, IFRD2, IFT46, IGFBP2, IGFBP3, IGFBPL1,
IGSF3, IGSF9, IL11, IL12A, IL17RD, IL22RA1, IMMP1L, INHBE, INPP5B, INSYN2B, ITGA5, ITGB5, JDP2, JPH1, JPH2, JUND, KATNB1, KCNAB2, KCNK2, KCNK5, KCNMB4, KCNS3, KCTD12, KHDRBS3, KHSRP,
KIAA0040, KIF15, KIF18B, KIF21B, KITLG, KLF11, KLF15, KLHL12, KREMEN2, KRT8, KRT80, KRT81, L3MBTL4, LAMB3, LCA5, LCP1, LDB2, LEF1, LHFPL4, LHPP, LHX4, LHX6, LHX9, LIG1, LIMA1,
LIMK2, LIMS2, LIN7B, LMNB2, LOX, LOXL3, LPAR1, LRIG3, LRRC40, LRRC8C, LRRC8D, LSM2, LSM6, LY6K, LYL1, LYPD6, LZTS1, LZTS2, MAD2L2, MAF1, MAGT1, MAK16, MAP1S, MAP3K10, MAP3K21,
MAP3K3, MAP7D1, MAST1, MATN2, MBNL1, MCIDAS, MCM10, MCM2, MCM3, MCM4, MCM5, MCM6, MCM7, MED22, MED30, MELK, MESD, MEST, METTL26, METTL27, MFAP3L, MFSD2A, MICA, MICALL1, MICB,
MIS18A, MLXIP, MMD, MMS22L, MND1, MNX1, MOB3B, MORN4, MOXD1, MPC1, MPI, MPP2, MPP4, MPV17L2, MPZL2, MRPS28, MT1X, MT2A, MTBP, MTHFD1L, MTHFD2, MTLN, MUTYH, MVB12B, MYADM,
MYB, MYBL2, MYH9, MZT1, N4BP1, NACC2, NAGA, NAGS, NANP, NAV3, NCAPH, NCAPH2, NCS1, NDNF, NDRG1, NDRG3, NDUFAF3, NECTIN1, NEDD4L, NEIL3, NELFA, NELL2, NEURL1B, NFATC2, NFIL3,
NFYC, NIBAN1, NIPAL1, NKIRAS2, NKX6-1, NLE1, NLRX1, NME1, NME1-NME2, NME2, NME2P1, NMU, NNT, NOC4L, NPAS2, NPL, NPY1R, NR4A1, NRAS, NRGN, NRM, NRROS, NSD2, NSMCE2, NSUN7,
NT5DC2, NTSR1, NUDT21, NUDT8, NUF2, NUMBL, NUP210, NUP62, NUP85, NYNRIN, OAF, ODC1, OIP5, OPHN1, OSBP2, OSBPL6, OTULINL, P2RX5, P3H3, PABPC4L, PAGR1, PAICS, PAN3, PAQR4, PAQR5,
PAQR7, PARD6A, PARP1, PASK, PAXIP1, PAXX, PCDH1, PCDHB2, PCDHGA11, PCGF6, PCIF1, PCK2, PCLAF, PCNA, PCOLCE, PCOLCE2, PDE3B, PDE4B, PDE5A, PDE9A, PDLIM1, PDLIM3, PDXP, PEDS1, PEDS1-UBE2V1,
PEX10, PHACTR1, PHF19, PHF2, PHF5A, PHGDH, PID1, PIK3AP1, PIK3CD, PIM1, PIM3, PIMREG, PIP5K1A, PKIA, PKMYT1, PKN3, PLAAT1, PLAC1, PLD5, PLD6, PLEKHA6, PLEKHO1, PLK4, PLOD3, PM20D2,
PMF1, PMF1-BGLAP, POC1A, POFUT1, POLA1, POLA2, POLD1, POLD3, POLDIP2, POLE2, POLR1G, POLR1H, POLR3G, POLR3K, POM121, POM121B, POM121C, POU6F1, PPFIA4, PPM1E, PPME1, PPP1R12C, PPP1R13B, PPP1R13L, PPP1R26,
PPP4C, PPP4R4, PRELID3A, PRIM1, PRIMPOL, PRKACA, PRKAR2B, PRKCH, PRPF4, PRR11, PRR14, PRSS12, PRSS51, PSAT1, PSMC3IP, PSRC1, PTCD2, PTGS2, PTK7, PTMS, PTN, PTP4A3, PTTG1, PTTG2, PTTG3P,
PXDC1, PXYLP1, PYCR1, PYGO1, RAB12, RAB39A, RAB3IL1, RAD51, RAD51D, RAD54B, RAD54L, RAD9A, RAP1GAP, RAP1GAP2, RAPGEF5, RAPGEF6, RARA, RARG, RASEF, RASGRF1, RASL10A, RASSF1, RASSF2, RASSF5, RAVER1,
RAVER2, RBBP8, RBL1, RBPMS2, RCE1, REEP1, REEP4, RELT, REPS1, RETREG1, RFC2, RFC3, RFC4, RFX2, RGMB, RGS19, RGS5, RHBDD1, RHEBL1, RHOU, RIMS2, RIMS3, RIPOR1, RMI2, RNASEH1,
RNASEH2A, RNF112, RNF150, RNFT2, RNPS1, ROBO4, RPIA, RPL39L, RPS6KA1, RPS6KA5, RPUSD1, RRAS, RRM2, RRP1, RTKN2, RTL8A, RTL8B, RTL8C, RTN4, RTN4R, RUMY1, RUMY2, RUMY3, RUMY4, RUNDC3B,
S1PR2, S1PR5, SAAL1, SAE1, SAMD1, SAMD13, SAPCD2, SBDS, SBK1, SCARA3, SCARF2, SCLT1, SCMH1, SCML2, SCN9A, SCRIB, SDC1, SDC4, SDK1, SECTM1, SEMA4D, SEMA6B, SENP1, SERPINB8, SESN1,
SESN2, SF3A2, SF3A3, SFXN1, SFXN2, SGK3, SGTA, SH2B2, SH3KBP1, SHANK1, SHANK3, SHCBP1, SHISAL1, SHMT1, SIAH2, SIRPA, SIX5, SKA3, SLAIN1, SLBP, SLC16A10, SLC16A14, SLC1A4, SLC1A5, SLC22A3,
SLC25A24, SLC25A4, SLC27A2, SLC27A4, SLC29A1, SLC30A3, SLC35E4, SLC35F6, SLC36A4, SLC37A4, SLC39A1, SLC3A2, SLC43A3, SLC45A3, SLC4A3, SLC4A4, SLC66A3, SLC68A1, SLC6A9, SLC7A2, SLC7A5, SLC8B1, SLC9A1, SLCO4C1, SLITRK5,
SLX4, SMAD9, SMCO4, SMIM3, SMPD4, SNAPC2, SNRPA, SNRPD2, SNRPF, SNX17, SOCS2, SORBS1, SOX9, SP4, SP5, SP6, SPC24, SPC25, SPIN1, SRM, SRRD, SRRM3, ST6GALNAC3, ST6GALNAC4, ST7,
STAC, STC1, STEAP2, STK40, STMN1, STPG1, SUMO3, SUPT3H, SUSD3, SYBU, SYNGR2, SYT1, SYT13, TAF9, TBC1D13, TBXA2R, TC2N, TCAF2, TCAF2C, TCEA3, TCF19, TCF7, TCF7L1, TCOF1, TEAD3,
TEAD4, TEDC1, TEDC2, TENT4A, TEX30, TFAP4, TFCP2L1, THBD, THBS4, THOC6, THRA, TICRR, TIGD3, TIMM44, TK1, TLCD5, TLN1, TMCC2, TMCO4, TMEM107, TMEM108, TMEM109, TMEM117, TMEM14A, TMEM154,
TMEM171, TMEM177, TMEM200B, TMEM201, TMEM216, TMEM237, TMEM25, TMEM250, TMEM268, TMEM44, TMEM70, TMEM71, TMEM97, TMOD1, TMUB1, TNFRSF11A, TNS1, TOMM5, TONSL, TP73, TPD52, TPRA1, TRAPPC1, TRIB3, TRIM26,
TRIM35, TRIM9, TROAP, TSEN15, TSPAN33, TSSK6, TTC39C, TTC7B, TTL, TUBA1B, TUBA4A, TUBB, TUBB4A, TUBB6, TUBE1, TXNIP, TYMS, UBB, UBE2C, UBE2N, UBE2NL, UBE2S, UBE2T, UCN2, UGT8,
ULBP1, ULBP2, ULBP3, UNG, URGCP, USP1, USP31, VAT1, VEPH1, VSIG10, VSIG10L, WASF2, WDHD1, WDR17, WDR76, WDR83OS, WIPF1, WIZ, WNT10B, WNT5B, WTIP, XPO6, XRCC2, XRCC3, XYLB,
YARS1, YES1, YY2, ZBED3, ZBED4, ZCCHC4, ZCCHC8, ZDHHC16, ZDHHC18, ZDHHC23, ZDHHC8, ZFPM2, ZMAT5, ZNF185, ZNF219, ZNF296, ZNF32, ZNF365, ZNF367, ZNF385B, ZNF395, ZNF598, ZNRF3, ZWINT, ZYX

Study: PMC10354099
